Organism: Caenorhabditis elegans
Source: WormEnrichr library Coexpression Predicted GO Cellular Component 2018
Set type: genes predicted for the term from their co-expression with genes already linked to it

Genes (200):
unc-26, phkb-1, sumv-2, rde-12, smk-1, glo-2, rgr-1, sptf-3, spt-5, top-3B, mes-4, tra-2, dna-2, nhl-2, gls-1, hrde-1, mel-28, rpn-2, fcd-2, orc-1, pqe-1, ssl-1, nprt-1, hira-1, znfx-1,
his-66, ntl-3, gei-17, pis-1, rbr-2, lex-1, kin-18, met-2, ubxn-3, sftb-1, afd-1, hsr-9, sam-10, let-363, uso-1, cbp-1, rme-8, depd-5, dcap-2, sumv-1, cam-1, cand-1, agef-1, cpt-1, klp-19,
plx-1, R06F6.8, thoc-1, srgp-1, npp-10, trpp-9, tim-1, ego-1, F22G12.4, gcn-2, aspm-1, sma-1, lin-5, pqn-59, pmr-1, ten-1, lin-13, let-716, sas-1, psme-4, vps-15, gon-14, soap-1, dog-1, rpoa-1,
dhc-1, hcp-6, tcer-1, atg-9, hcp-1, atl-1, cpsf-1, npp-15, ubr-4, F54B3.1, lrp-2, gld-4, rtel-1, taf-1, tlk-1, mep-1, pik-1, F25G6.9, toe-1, pop-1, usp28, pat-3, scc-2, dpy-28, set-9,
exos-4.2, him-1, par-4, cyh-1, ama-1, daf-2, vps-16, ythc-2, vab-1, trr-1, apc-1, phka-1, mre-11, smc-6, dcaf-1, fzr-1, cua-1, W06E11.1, sel-8, cls-2, rrf-3, npp-9, cul-3, vab-10, unc-40,
zyg-8, him-17, icp-1, phf-10, pole-1, scc-3, sel-5, marc-6, tftc-1, pold-1, sax-7, larp-1, fcho-1, prg-1, madf-3, chc-1, atm-1, imb-2, zfr-1, mdt-17, apr-1, zyg-9, ubq-1, top-2, sel-2,
patr-1, eel-1, nmy-2, nfi-1, ubr-5, wrn-1, pad-1, pfs-2, apc-17, sin-3, src-1, ptc-1, set-16, taf-6.2, hpo-11, cmtr-1, mut-7, alkb-8, emb-4, arid-1, lat-1, dpy-21, gon-4, prp-8, morc-1,
set-26, wnk-1, xpd-1, ani-1, F26F2.7, uba-1, let-711, let-765, rsr-2, sdc-3, smc-4, emb-5, mrp-4, clk-2, R09E10.5, mcm-2, hmp-2, smc-3, wago-1, ceh-44, luc-7L3, snrp-200, isw-1, sep-1, let-526

Set: spanning component of membrane (GO:0089717)
